lymphocyte proliferation
Sus scrofa, Gene Ontology annotations

The expansion of a lymphocyte population by cell division.

Identifier: GO:0046651
Parent terms: is a mononuclear cell proliferation; is a lymphocyte activation
Child terms with annotated genes: natural killer cell proliferation (3); T cell proliferation (7); B cell proliferation (13)
Aspect: biological process
Evidence codes: IEA electronic annotation

Genes annotated directly (1):
- CD70 (CD70 molecule): involved in, IEA

Further genes annotated to more specific terms (19):
CD19, CD40LG, CD79A, CTPS1, EBI3, ELF4, EMP2, GAPT, GJA1, HSPD1, MEF2C, MSN, NFKBIZ, PCYT1A, PTPRC, RASGRP1, SLAMF1, TNFSF18, VAV1
